hsa-miR-4711-5p
Homo sapiens, Harmonizome dataset TargetScan Predicted Nonconserved microRNA Targets

Link: http://www.targetscan.org/cgi-bin/targetscan/vert_70/targetscan.cgi?mirg=hsa-miR-4711-5p
Set type: microRNA
Association: target gene-microRNA associations predicted using nonconserved miRNA seed sequences
Measurement: association by computational motif search

Genes (341):
SPTLC3, CMTR2, WDR5B, PARP9, NXPE4, CH25H, NREP, LPIN1, GALK2, CPT1A, NCAPH2, PRR27, CLEC5A, DYNLL1, PSMB6, APOBEC4, SPTSSA, B3GALNT2, PPHLN1, GINS2, SSBP2, NEDD9, CCR2, BEGAIN, ODAPH,
PDC, COL12A1, KCNJ10, COA7, YIPF4, COL14A1, SLC44A1, CBR1, ZDHHC23, FBXO4, USP29, AP4M1, ADAMTS5, PACS2, KRT6B, CYRIA, ICA1L, POLR3D, ZNF546, SCN11A, CC2D2B, MEST, OGDH, HVCN1, ENOX2,
FAM199X, ARHGEF10, COPG2, HNRNPDL, TRIM41, VN1R2, EVI2A, SLC9A2, SBF2, DIO2, RPGR, GFRA1, HDAC8, USH2A, U2SURP, ARPIN-AP3S2, FAM120AOS, HDDC3, PPP1R13B, DIDO1, SEM1, FBXL2, TMEM120B, TTLL5, ERV3-1,
EIF2AK1, USP47, HKDC1, HNF1A, TERF2, NMB, AP3S2, POLR2A, SCNN1D, SORD, PDE7A, OTC, NGEF, ST13, ALG13, AMOTL1, SCAMP4, GID8, RPP30, TMPO, KRTAP17-1, WSB2, COX20, ZMIZ2, SELENON,
ANGPTL3, MRPS35, SV2B, EMX2, LCORL, ATXN3, H3-3B, PAPSS2, KIRREL3, FAR1, HECTD4, LATS2, CHAD, ATF7, PIK3R2, RAB8B, ZDHHC7, IREB2, NAV2, SPRED2, HIP1, PLEKHA5, ITPRID1, ESRP1, C1orf216,
GJA5, UBA3, POU2AF3, SRD5A2, RCBTB2, HS1BP3, TSPAN12, GADL1, PABIR2, PRPF38B, RAPGEF1, JAM3, INA, PCDHA9, WNK4, GOSR2, SEC16A, FBXO7, CDCA5, ETFBKMT, MEAK7, APOBEC3F, MFAP4, MSTN, SPATA33,
CD40LG, CIAO2A, PNN, TFDP1, LAMC2, PGM3, OSBPL1A, DNAJB4, FZD6, AKAP11, CFTR, SLC66A1LP, PNRC2, EIF4EBP1, IGLON5, SLC25A30, TSPYL6, ATG2B, WNT3A, RLN2, DUSP9, ADRA2A, SLAMF7, NXPE1, SPATA31E1,
LYRM1, DSC1, LARS2, CMKLR2, CAPZA2, MTUS1, UBR7, PPP2R2B, LRP4, TMBIM6, BET1L, KMT2E, BTBD9, GCLC, ENAM, GPN2, NBPF11, FBXO6, VEPH1, UBE2N, EPS8L3, MB21D2, CCSER2, TMEM185A, TAF5L,
PRDM16, MDGA2, INSL4, RLN1, PAQR8, COL22A1, C1RL, NBPF15, DDN, LAMP2, TMEM40, TENT4A, MTG2, FCAMR, DIAPH1, RCOR1, ITGA7, SLAMF8, SNCAIP, DLX3, CYCS, TMEM185B, CLPTM1, SCNN1G, NRSN2,
ANKRD10, HOXC11, NR3C1, SRPRB, TMEM164, COL15A1, RASSF2, SLC7A1, EHMT1, GLIS3, ZBED11, TANC1, HTR2A, BRWD1, FRMD6, CHN1, MTMR10, SLC6A2, GARRE1, NECTIN1, NPHS1, LARP4B, ISLR, PABIR3, CDC26,
SPIN4, RHAG, REEP3, FLT4, UBR3, SUPT7L, PIRT, PID1, LUC7L3, COL25A1, PCF11, N4BP2L1, GBP6, CTTNBP2NL, KRTAP11-1, SETBP1, PCSK7, HNF1B, GSDMA, CTSA, PMP22, TBC1D24, PHLDB1, GAPT, DLC1,
POMT2, KRR1, RAPGEFL1, PLRG1, MOSMO, CACTIN, PGM5, TMEM35B, FABP2, SEPTIN2, ARL4C, GPD1, DNAJC16, TIGD6, TERF1, PYHIN1, CCDC47, ADA, TXNDC9, SLC38A2, GDPD1, CILP, RUBCNL, MXD1, DOCK6,
ADGRL3, ZFP82, ADAMTS2, RACGAP1, TIPE3, GCOM1, CBR4, RETSAT, AMPH, ACSBG2, CEBPG, TYW5, ARK2N, UBE2V1, C3orf80, FNIP2, CLEC4M, CKB, SDCBP, RARB, NPTX2, LUC7L, USP4, SHISA5, PEDS1-UBE2V1,
ZNF317, PLA2G4A, RTL3, SLC4A5, GADD45A, HERC4, RIMS1, KCND2, SLC24A1, ARFRP1, ZNF366, MYLK4, SCP2, PDE5A, TLR4, KCTD14
